negative regulation of protein import into nucleus
Schizosaccharomyces pombe, Gene Ontology annotations

Any process that stops, prevents, or reduces the frequency, rate or extent of the movement of proteins from the cytoplasm into the nucleus.

Identifier: GO:0042308
Synonyms: down regulation of protein import into nucleus; down-regulation of protein import into nucleus; downregulation of protein import into nucleus; negative regulation of protein import into cell nucleus; negative regulation of protein transport from cytoplasm to nucleus; negative regulation of protein-nucleus import
Parent terms: is a regulation of protein import into nucleus; is a negative regulation of nucleocytoplasmic transport; is a negative regulation of intracellular protein transport; is a negative regulation of protein localization to nucleus
Regulates: negatively regulates protein import into nucleus
Aspect: biological process
Evidence codes: IMP mutant phenotype

Genes annotated directly (1):
- pat1 (serine/threonine protein kinase Ran1/Pat1): involved in, IMP (has input ste11) PMID:8945514
